# Man1b1

Organism: Mus musculus
Source: miEAA, miRTarBase mature

microRNAs (7):
- mmu-miR-124-3p
- mmu-miR-136-5p
- mmu-miR-24-3p
- mmu-miR-509-5p
- mmu-miR-717
- mmu-miR-758-3p
- mmu-miR-880-3p
